Organism: Homo sapiens
Source: miEAA, NPInter precursor

microRNAs (1):
- hsa-mir-320a

microRNA set: KCTD7
